PPP1R16B (Homo sapiens): relations recorded in MSigDB transcription factor motif sets

PPP1R16B has its expression controlled by EGR1; EGR2; EGR3; ESRRA; ETS1; ETS2; LEF1; LMO2; MAZ; MEF2A; MYOD1; NHLH1; PITX2; POU3F2; REPIN1; SF1; SOX9; STAT5A; TCF3; TFCP2; ZEB1; ZIC2; ZIC3.